PFOCR Pathways 2023
Organism: Homo sapiens
Source: Enrichr
Each entry lists genes read from a pathway figure of a published paper.

## PMC6600524 F1
Genes: AR, SPDEF, CCL12, TGFBI, LIF, ZBTB46, CCL2, PTGS1

## PMC6600655 F1
Genes: EGF, MMP7, TGFB3, HGF, MMP9

## PMC6600670 F8
Genes: MYD88, TRAF6, NLRP3, TLR8, TLR7

## PMC6600680 F7
Genes: CASP9, BAD, XIAP, HTRA2, BAX, CASP3

## PMC6603210 F1
Genes: IL18BP, IL33, MYD88, IL36A, IL36B, IL1R1, IL37

## PMC6604479 F2
Genes: TPH2, CBS, TH, RFC1, MTHFR, TYR

## PMC6604516 F7
Genes: AR, PPM1D, APPBP2, CDK4, SPOP

## PMC6605064 F1
Genes: XBP1, BCL2, ATF6, CP, ATF4

## PMC6605314 F10
Genes: DUSP5, EGR2, ARC, CRTC1, BDNF

## PMC6605468 F5
Genes: MEIS1, RARB, DRD1, RARA, FGF3, ASCL1

## PMC6605495 F2
Genes: CD4, APC, STAT1, STAT3, STAT4, STAT6, GATA3, FOXP3

## PMC6608078 F2
Genes: XBP1, HSPA5, PTEN, IL6ST, ATF6

## PMC6610297 F7
Genes: CDS1, PC, FAS, PGP, LPA

## PMC6610339 F1
Genes: TBK1, IRF3, NLRP3, TLR9, CGAS

## PMC6610579 F5
Genes: CTNNB1, LTB, LTA4H, MMUT, ALOX12

## PMC6610925 F3
Genes: NAGK, GALE, MPI, OGT, GNE

## PMC6610925 F4
Genes: ATF2, FH, CDH1, OGT, MTOR, FLNB

## PMC2826040 F5
Genes: PPP2CB, PRKAR2B, CACNA2D1, IGF1, GPR108, IGF1R

## PMC6611711 F1
Genes: ACLY, TG, SCD, FASN, FAS, ACSS2, MTOR

## PMC6611921 F4
Genes: EGF, ITPR3, TNF, TNFRSF11B, MTOR, CXCL6, CXCL5, CFB

## PMC6612501 F1
Genes: MYD88, STAT1, IRF3, IFNG, TLR4

## PMC3868999 F1
Genes: LATS2, LATS1, TAFAZZIN, MST1, SAV1

## PMC6614175 F4
Genes: SRXN1, KEAP1, CUL3, HMOX1, NOS2, TLR4

## PMC6614345 F1
Genes: ERBB2, BRAF, GRB2, EGFR, RAF1, SOS1

## PMC6614345 F2
Genes: ST8SIA4, MIF, PTEN, GRB2, MTOR

## PMC6614345 F3
Genes: TGFB1, SMAD3, SMAD2, SMAD4, TGFBR1

## PMC6614373 F1
Genes: MYD88, STAT1, IFNG, CD14, JAK1, TLR4, JAK2

## PMC6614373 F3
Genes: MYD88, SOCS1, STAT1, TIRAP, CD14, JAK1, TLR4

## PMC4272512 F2
Genes: GSR, HSF1, NOS2, GLS, SIRT1, MTOR

## PMC6615111 F3
Genes: CNTF, STAT3, LIF, OLIG2, GFAP, RGMA, GSPT1

## PMC6615902 F4
Genes: SOX2, CDX2, SI, IHH, BARX1, TCF4, DKK1, PDGFB

## PMC4967202 F2
Genes: CCR2, SP1, MMP2, TIMP1, CXCL1, PLG, MMP9, CD36

## PMC6617469 F4
Genes: MDH2, IDH2, GPD2, ACAD11, ADH6, RAG2

## PMC6617704 F7
Genes: CDK6, CDK4, BCL2, BAX, RASAL2, IPO5

## PMC6425079 F1
Genes: IL1A, NEIL3, OGG1, NEIL2, NEIL1

## PMC6619735 F9
Genes: APP, ULK1, MTOR, EIF2A, BACE1

## PMC7862491 F2
Genes: IRF1, STAT1, KEAP1, DDI2, NRF1, UBR2, JAK1, JAK2

## PMC6621453 F3
Genes: TESK1, FGFR1, AKT2, DYRK1A, ARAF, MTOR

## PMC6621970 F10
Genes: ERBB4, STAT3, NRG1, GRB2, MTOR, RAF1, SOS1

## PMC6625100 F7
Genes: SOCS3, MOS, RET, STAT3, GRB2, JAK2

